Organism: Homo sapiens
Source: TISSUES (Jensen lab), knowledge channel; confidence from 1 to 5
Aspect: BrendaTissueOBO

Genes annotated directly: confidence 4, UniProtKB-RC (4):
- DCTN5 (dynactin subunit 5)
- GMEB1 (glucocorticoid modulatory element binding protein 1)
- CSF1 (colony stimulating factor 1)
- RPLP1 (ribosomal protein lateral stalk subunit P1)

Term: trophoblast
A thin layer of ectoderm that forms the wall of many mammalian blastulas and functions in the nutrition and implantation of the embryo.
Identifier: BTO:0001079
Parent terms: part of blastula
